Organism: Mus musculus
Source: miEAA, miRWalk GO mature

microRNAs (9):
mmu-miR-125b-5p, mmu-miR-7b-5p, mmu-miR-326-3p, mmu-miR-466h-5p, mmu-miR-324-5p, mmu-miR-124-3p, mmu-miR-29b-3p, mmu-miR-340-5p, mmu-miR-26a-5p

microRNA set: GO0048702 embryonic neurocranium morphogenesis
